embryonic axis specification (GO:0000578)
Rattus norvegicus, miEAA, GO Annotations indirect mature

microRNAs (1):
rno-miR-200a-3p
